Organism: Rattus norvegicus
Source: TransmiR v3, literature

Repressed microRNAs (1):
- rno-mir-340: cardiac tissues, ChIP; PMID 35238277

Transcription factor: Ctcf (CCCTC-binding factor)
